# mmu-miR-199a-5p

Organism: Mus musculus
Source: DIANA-TarBase v9

Targets supported by HITS-CLIP (46):
- Aars2 (alanyl-tRNA synthetase 2, mitochondrial)
- Acadvl (acyl-Coenzyme A dehydrogenase, very long chain)
- Atp5f1b (ATP synthase F1 subunit beta)
- B4galt1 (UDP-Gal:betaGlcNAc beta 1,4- galactosyltransferase, polypeptide 1)
- Bckdha (branched chain ketoacid dehydrogenase E1, alpha polypeptide)
- Ccdc6 (coiled-coil domain containing 6)
- Chd4 (chromodomain helicase DNA binding protein 4)
- Clasp2 (CLIP associating protein 2)
- Cltc (clathrin heavy chain)
- Copg2 (coatomer protein complex, subunit gamma 2)
- Cttnbp2nl (CTTNBP2 N-terminal like)
- Dennd4a (DENN domain containing 4A)
- Dnm2 (dynamin 2)
- Dst (dystonin)
- Ecpas (Ecm29 proteasome adaptor and scaffold)
- Eif4e3 (eukaryotic translation initiation factor 4E member 3)
- Elavl1 (ELAV like RNA binding protein 1)
- Kcnb1 (potassium voltage gated channel, Shab-related subfamily, member 1)
- Kdm6b (KDM1 lysine (K)-specific demethylase 6B)
- Klf4 (Kruppel-like transcription factor 4 (gut))
- Klhl40 (kelch-like 40)
- Lmod2 (leiomodin 2 (cardiac))
- Macf1 (microtubule-actin crosslinking factor 1)
- Map3k7 (mitogen-activated protein kinase kinase kinase 7)
- Mapt (microtubule-associated protein tau)
- Nrap (nebulin-related anchoring protein)
- Numb (NUMB endocytic adaptor protein)
- Pccb (propionyl Coenzyme A carboxylase, beta polypeptide)
- Pdp1 (pyruvate dehydrogenase phosphatase catalytic subunit 1)
- Perp (PERP, TP53 apoptosis effector)
- Pigu (phosphatidylinositol glycan anchor biosynthesis, class U)
- Pom121 (nuclear pore membrane protein 121)
- Psmc1 (protease (prosome, macropain) 26S subunit, ATPase 1)
- Rars2 (arginyl-tRNA synthetase 2, mitochondrial)
- Rcan2 (regulator of calcineurin 2)
- Rsl1d1 (ribosomal L1 domain containing 1)
- Sorbs2 (sorbin and SH3 domain containing 2)
- Tgtp1 (T cell specific GTPase 1)
- Tmod1 (tropomodulin 1)
- Trim72 (tripartite motif-containing 72)
- Zc3h15 (zinc finger CCCH-type containing 15)
- Zfp251 (zinc finger protein 251)
- Zfp26 (zinc finger protein 26)
- Zfp513 (zinc finger protein 513)
- Zmiz1 (zinc finger, MIZ-type containing 1)
- Zmynd8 (zinc finger, MYND-type containing 8)

Targets supported by qCLASH (5):
- Eprs1 (glutamyl-prolyl-tRNA synthetase 1)
- Grk1 (G protein-coupled receptor kinase 1)
- Hoxd1 (homeobox D1)
- Sez6l (seizure related 6 homolog like)
- Tmem38b (transmembrane protein 38B)
